HP_ABNORMALITY_OF_THE_METOPIC_SUTURE
Homo sapiens, MSigDB 2026.2.Hs, Human Phenotype Ontology

Abnormality of the metopic suture. The frontal suture divides the two halves of the frontal bone of the skull in infants and children and generally undergoes fusion by the age of six. A persistent frontal suture is referred to as a \metopic suture\. [https://orcid.org/0000-0002-0736-9199]

Exact source: HP:0005556

Members (107):
ABCC8 ACTB ACTG1 ADAMTSL1 ADARB1 ADSL ALG9 AMOTL1 ASXL1 ASXL3 ATIC BCL11A CAMSAP1 CDC6 CDK8 CDKN1C CLCN3 CRELD1 DDB1 DIAPH1 EBF3 ERCC1 ERCC2 ERCC5 ERCC6
ERF ERMARD FBXL4 FBXO11 FGFR1 FGFR2 FOXG1 FREM1 GCK GJA5 GJA8 GLI3 GNPTAB GON4L GPC3 GTPBP2 H3-3B HERC1 HNRNPK HNRNPU IFT140 IGF2 IL11RA INPP4A INS
INTU KANSL1 KCNJ11 KCNQ1 KCNQ1OT1 KDM4B KDM5B LGI1 LMX1B MAF MAP1B MAPK1 MEGF8 MID1 MSX2 NAA10 NARS2 NFIA NOTCH3 NSRP1 NUP188 OTUD5 PCDHGC4 PDX1 PIGA
PIGT POLR1A PPFIBP1 PPP2R1A PTBP1 PTCH1 PURA RAB23 RBSN REL RNU4-2 RNU4ATAC RTTN SC5D SETBP1 SIX2 SLC4A10 SMARCD1 SMG9 SON SRCAP STAT3 STXBP1 TBCK TMEM216
TOGARAM1 TWIST1 UBAP2L WDR35 XPO1 ZNF292 ZNF462
